# Ralgapa2

Organism: Mus musculus
Source: miEAA, miRTarBase mature

microRNAs (4):
mmu-miR-149-5p, mmu-miR-3064-3p, mmu-miR-340-5p, mmu-miR-425-5p
